Organism: Homo sapiens
Source: Enrichr library GO Molecular Function 2026
Set type: genes annotated to a Gene Ontology molecular function
Resource: http://www.geneontology.org/

Genes (26):
- ADH1A (alcohol dehydrogenase 1A (class I), alpha polypeptide)
- ADH1B (alcohol dehydrogenase 1B (class I), beta polypeptide)
- ADH1C (alcohol dehydrogenase 1C (class I), gamma polypeptide)
- ADH4 (alcohol dehydrogenase 4 (class II), pi polypeptide)
- ADH5 (alcohol dehydrogenase 5 (class III), chi polypeptide)
- ADH6 (alcohol dehydrogenase 6 (class V))
- ADH7 (alcohol dehydrogenase 7 (class IV), mu or sigma polypeptide)
- ADHFE1 (alcohol dehydrogenase iron containing 1)
- AKR1A1 (aldo-keto reductase family 1 member A1)
- AKR1B10 (aldo-keto reductase family 1 member B10)
- AKR1C1 (aldo-keto reductase family 1 member C1)
- AKR1C3 (aldo-keto reductase family 1 member C3)
- AKR1C4 (aldo-keto reductase family 1 member C4)
- AKR1D1 (aldo-keto reductase family 1 member D1)
- AKR7A2 (aldo-keto reductase family 7 member A2)
- AKR7A3 (aldo-keto reductase family 7 member A3)
- AKR7L (aldo-keto reductase family 7 like (gene/pseudogene))
- ALDH3A1 (aldehyde dehydrogenase 3 family member A1)
- DHRS4 (dehydrogenase/reductase 4)
- DHRS9 (dehydrogenase/reductase 9)
- DHRSX (dehydrogenase/reductase X-linked)
- KCNAB1 (potassium voltage-gated channel subfamily A regulatory beta subunit 1)
- KCNAB2 (potassium voltage-gated channel subfamily A regulatory beta subunit 2)
- KCNAB3 (potassium voltage-gated channel subfamily A regulatory beta subunit 3)
- MIOX (myo-inositol oxygenase)
- SPR (sepiapterin reductase)

Set: Alcohol Dehydrogenase [NAD(P)+] Activity (GO:0018455)
